# epithelium development (GO:0060429)

Organism: Caenorhabditis elegans
Source: WormEnrichr library GO Biological Process GeneRIF Predicted zscore
Set type: genes predicted for the term from their co-expression with genes already linked to it

Genes (200):
aat-3, aex-3, afd-1, ajm-1, alg-1, apa-2, atgp-1, attf-4, B0198.3, B0353.1, bam-2, blmp-1, bug-1, C06B8.7, C11E4.6, C24A8.6, C46C2.2, cam-1, cbp-1, cdh-1, cdh-3, cdh-5, cdh-9, cfi-1, chd-3,
chd-7, chts-1, clc-8, clec-78, coh-1, col-99, crb-1, cst-2, ctbp-1, D2005.6, daf-19, daf-3, ddr-1, ddr-2, deb-1, dep-1, dex-1, dgn-1, din-1, dip-2, dlg-1, dnbp-1, dpy-21, dpy-23, dre-1,
dys-1, eat-20, ebax-1, eef-1A.2, egl-10, egl-19, egl-30, egl-46, elks-1, ephx-1, eps-8, exc-7, F07C6.4, F10G8.8, F25F8.1, F26F12.3, F43B10.1, F46H5.4, F47G4.4, F53B3.3, F54C8.6, fdgt-1, fln-2, fmi-1, fmil-1,
frm-3, frm-5.1, frm-7, gap-2, gck-4, gei-4, gei-8, gfrl-1, gldi-9, gogo-1, gpb-1, grdn-1, grh-1, hbl-1, hda-4, hif-1, hlb-1, hst-3.2, igcm-1, jac-1, jmjd-3.1, jph-1, K09F5.6, klc-2, kpc-1,
lam-2, ldb-1, let-526, lin-14, lin-17, lin-59, lrch-1, lrk-1, lron-11, lrp-2, mab-20, madd-2, magi-1, max-1, mig-15, mig-38, mig-6, miz-1, myrf-2, nab-1, ncam-1, nhr-119, nlr-1, noah-1, noah-2,
osg-1, par-1, plx-1, plx-2, pqn-41, pry-1, ptp-1, ptp-3, R03H10.2, R04E5.8, R09E10.5, rbc-1, rga-9, rho-1, rig-1, rig-3, rpm-1, rrc-1, rsf-1, sam-10, sax-3, scd-1, sea-2, sec-16A.2, set-16,
set-19, shn-1, slo-1, sma-1, sma-9, spc-1, src-1, sup-26, sup-37, syd-1, syd-2, syg-1, syg-2, T28D6.4, tag-278, ten-1, tln-1, toca-1, toe-4, tol-1, tsp-14, ttx-1, ttyh-1, tub-2, unc-33,
unc-34, unc-44, unc-51, unc-53, unc-70, unc-73, unc-83, vab-10, vab-15, vab-19, vps-50, W01C8.5, W03G11.4, wdfy-3, wdr-62, Y39G10AR.11, Y43F8C.3, Y64G10A.7, Y75B8A.6, zag-1, zfh-2, zfp-1, ZK287.1, zoo-1, ztf-6
